Relations of Homo sapiens MICOS13 in curated interaction databases, through Pathway Commons

MICOS13 interacts with ACSF2 (IntAct/BioGRID) [PMID 32296183]; APOC1 (IntAct/BioGRID) [PMID 32296183]; APOC2 (BioGRID) [PMID 32296183]; APOC4 (IntAct/BioGRID) [PMID 32296183]; APOO (BioGRID) [PMID 27499296]; APOOL (BioGRID) [PMID 27499296]; BSG (BioGRID) [PMID 34709727]; CCNF (BioGRID) [PMID 36114006]; CFTR (IntAct) [PMID 36012204]; CHCHD3 (BioGRID) [PMID 27499296]; CHCHD6 (BioGRID) [PMID 27499296]; CIT (BioGRID) [PMID 31586073]; CLEC16A (BioGRID) [PMID 36538041]; CLEC4E (BioGRID) [PMID 34709727]; CLN3 (BioGRID) [PMID 23464991]; CLPP (BioGRID) [PMID 32628020]; CTSL (BioGRID) [PMID 34709727]; CTSS (BioGRID) [PMID 34709727]; CUL3 (BioGRID) [PMID 35563538]; CYCS (BioGRID) [PMID 27499296]; DIABLO (IntAct/BioGRID) [PMID 32296183]; DNAJC11 (BioGRID) [PMID 27499296]; EGLN3 (BioGRID) [PMID 26972000]; ERBB2 (IntAct/BioGRID) [PMID 35384245]; FFAR1 (BioGRID) [PMID 33961781].
MICOS13 interacts with HIF1A (IntAct/BioGRID) [PMID 26496610]; HLA-A (IntAct) [PMID 17353931]; HSCB (IntAct/BioGRID) [PMID 28380382]; HSFX1 (IntAct/BioGRID) [PMID 32296183]; HSFX2 (IntAct/BioGRID) [PMID 32296183]; IMMT (BioGRID) [PMID 27499296]; LAMTOR3 (BioGRID) [PMID 22939629]; LRRK2 (IntAct) [PMID 31046837]; MFSD4A (BioGRID) [PMID 33961781]; MRPL24 (BioGRID) [PMID 22939629]; MTX1 (BioGRID) [PMID 27499296]; MTX2 (BioGRID) [PMID 27499296]; NGEF (BioGRID) [PMID 32203420]; NRP1 (BioGRID) [PMID 34709727]; NTRK1 (IntAct/BioGRID) [PMID 35384245]; OPALIN (BioGRID) [PMID 33961781]; PARP1 (BioGRID) [PMID 35013556]; PBX3 (IntAct/BioGRID) [PMID 32296183]; PELO (IntAct) [PMID 17353931]; PKN3 (IntAct/BioGRID) [PMID 32707033]; PLEKHA4 (BioGRID) [PMID 31091453]; POMK (IntAct/BioGRID) [PMID 32707033]; RAB5A (IntAct/BioGRID) [PMID 26496610]; RAMP3 (BioGRID) [PMID 33961781]; RHBDD2 (IntAct/BioGRID) [PMID 32296183].
MICOS13 interacts with RHOH (BioGRID) [PMID 31871319]; RIPK4 (IntAct/BioGRID) [PMID 26972000]; SAMM50 (BioGRID) [PMID 27499296]; SLC16A11 (IntAct) [PMID 28666119]; SLC25A3 (BioGRID) [PMID 22939629]; SLC25A46 (BioGRID) [PMID 28057766]; SLC2A1 (BioGRID) [PMID 33961781]; STOML2 (BioGRID) [PMID 27499296]; TEX44 (IntAct/BioGRID) [PMID 32296183]; TIPARP (BioGRID) [PMID 35439318]; TMPRSS11B (BioGRID) [PMID 34709727]; TMPRSS2 (BioGRID) [PMID 34709727]; TMPRSS4 (BioGRID) [PMID 34709727]; TNFRSF14 (IntAct) [PMID 17353931]; TOP3B (BioGRID) [PMID 34709727]; TSC22D1 (IntAct) [PMID 17353931]; TUBB2A (BioGRID) [PMID 33961781]; UFL1 (BioGRID) [PMID 32807901]; VHL (IntAct) [PMID 17353931]; ZRANB1 (BioGRID) [PMID 35944360].
MICOS13 is in a complex with APOO (IntAct/CORUM) [PMID 14681455, 25997101, 26477565, 30496485, 31387448]; APOOL (IntAct/CORUM) [PMID 14681455, 25997101, 26477565, 30496485, 31387448]; CHCHD3 (IntAct/CORUM) [PMID 14681455, 25997101, 26477565, 30496485, 31387448]; CHCHD6 (IntAct/CORUM) [PMID 14681455, 25997101, 26477565, 30496485, 31387448]; DNAJC11 (CORUM) [PMID 26477565]; IMMT (IntAct/CORUM) [PMID 14681455, 25997101, 26477565, 30496485, 31387448]; MICOS10 (IntAct/CORUM) [PMID 14681455, 25997101, 26477565, 30496485, 31387448]; MTX1 (CORUM) [PMID 26477565]; MTX2 (CORUM) [PMID 26477565]; SAMM50 (CORUM) [PMID 26477565].